regulation of voltage-gated sodium channel activity
Mus musculus, Gene Ontology annotations

Any process that modulates the frequency, rate or extent of voltage-gated sodium channel activity.

Identifier: GO:1905150
Synonyms: regulation of voltage gated sodium channel activity; regulation of voltage-dependent sodium channel activity; regulation of voltage-gated sodium ion channel activity; regulation of voltage-sensitive sodium channel
Parent terms: is a regulation of sodium ion transmembrane transporter activity
Child terms with annotated genes: positive regulation of voltage-gated sodium channel activity (4)
Aspect: biological process
Evidence codes: IMP mutant phenotype; ISO sequence orthology; ISS sequence or structural similarity

Genes annotated directly (4):
- Kcnq1 (potassium voltage-gated channel, subfamily Q, member 1): involved in, IMP PMID:23542581
- Fgf12 (fibroblast growth factor 12): involved in, ISS; ISO
- Tmem168 (transmembrane protein 168): acts upstream of or within, IMP (has input Scn5a) PMID:32175648
- Scn1b (sodium channel, voltage-gated, type I, beta): involved in, ISO

Further genes annotated to more specific terms (3):
Fgf13 Gper1 Kif5b
